Organism: Mus musculus
Source: MSigDB 2026.2.Mm, Mammalian Phenotype Ontology

Members (6):
Zcwpw1, Ankrd31, Exo1, Mir202, Meiosin, Ccnb1ip1

Gene set: MP_ABSENT_CHIASMATA_FORMATION
during meiosis I there are no observable cross-over regions where nonsister chromatids of homologous chromosomes recombine with each other
Exact source: MP:0008967
